Organism: Homo sapiens
Source: miEAA, GO Annotations indirect mature

microRNAs (51):
hsa-miR-1226-5p, hsa-miR-1228-3p, hsa-miR-125a-5p, hsa-miR-1277-5p, hsa-miR-1298-3p, hsa-miR-186-5p, hsa-miR-190a-3p, hsa-miR-191-5p, hsa-miR-204-3p, hsa-miR-214-3p, hsa-miR-218-1-3p, hsa-miR-29a-3p, hsa-miR-3192-5p, hsa-miR-3194-5p, hsa-miR-323b-5p, hsa-miR-329-3p, hsa-miR-335-5p, hsa-miR-362-3p, hsa-miR-3662, hsa-miR-3941, hsa-miR-410-5p, hsa-miR-4314, hsa-miR-4646-5p, hsa-miR-4661-3p, hsa-miR-4662a-5p,
hsa-miR-4691-3p, hsa-miR-4778-3p, hsa-miR-4789-5p, hsa-miR-494-5p, hsa-miR-5011-5p, hsa-miR-511-3p, hsa-miR-526b-5p, hsa-miR-5580-3p, hsa-miR-574-5p, hsa-miR-603, hsa-miR-619-5p, hsa-miR-6506-5p, hsa-miR-6512-3p, hsa-miR-6720-5p, hsa-miR-6734-5p, hsa-miR-6755-5p, hsa-miR-6804-5p, hsa-miR-6807-5p, hsa-miR-6834-5p, hsa-miR-6849-3p, hsa-miR-6858-3p, hsa-miR-6867-5p, hsa-miR-7-5p, hsa-miR-758-5p, hsa-miR-8485,
hsa-miR-98-5p

microRNA set: extension of a leading process involved in cell motility in cerebral cortex radial glia guided migration (GO:0021816)
